Organism: Homo sapiens
Source: Harmonizome dataset TargetScan Predicted Conserved microRNA Targets
Set type: microRNA
Association: target gene-microRNA associations predicted using conserved miRNA seed sequences
Measurement: association by computational motif search

Genes (246):
ETV6, EYA4, EDAR, MTX3, LANCL1, KRTAP8-1, TAF8, SRSF6, CPM, PSPC1, CD1E, KRT76, PHB2, FBXO3, DDX6, IGSF1, PAIP2B, TNP1, FBXL13, DMD, CASZ1, LAT2, EHMT2, GPR83, GUCD1,
FAM8A1, CADPS, ADARB1, NTF3, MARCHF5, KRTAP11-1, ERMN, YTHDF2, YBX1, GSTM5, GAS2, DENND2B, AMDHD1, SPOCK1, PAGE4, LILRB2, SMYD5, RIC8B, GABBR1, STRN4, GPSM3, TMX4, SYNPO, FAM25A, SLC1A1,
NARS1, CRKL, KRT79, PLEKHM3, SRL, STX7, TRAM2, SLC35A1, PTK7, PPP3R1, UNC45B, NTSR1, GOLT1B, LIFR, SFN, STX8, SEM1, BAZ2B, ZNF335, MEF2A, CLDN16, PLP1, C1orf141, AFAP1, FDPS,
NECAP1, OTUD4, TSEN34, SPATA6, HNRNPF, ITGB3BP, SLTM, SUB1, INO80D, GPR155, SLA2, CCNDBP1, FOXA1, SCGB3A1, VWA8, NSD2, DNAJC3, E2F7, MFAP4, APOBEC4, PAPPA, PITPNA, WDR44, MAT2A, ZDHHC9,
NCOA1, BAG1, BEND7, WDR26, NR4A2, SEMA7A, ASH1L, PEG10, GJC1, CACNA1A, MACF1, HOXA5, ARHGAP35, B3GNT7, ST8SIA1, ITGB1BP1, INSM2, ZYG11B, MYCBP, RTL5, XRN1, GABRA4, KAT7, EPB41L1, STAG3,
HGD, PPIP5K1, NEFM, ZNF783, HEPACAM, MYH10, ZHX2, BEST2, LRP3, PAPOLG, PRELID1, EIF4A2, TEX261, TIGD2, ST8SIA2, ZG16, SYNGR1, GABRA6, KCMF1, CYB5D1, PI4KB, ABHD8, KPNA4, FOXM1, MAP1A,
FAM110D, KRT71, CDKN1A, MYO5A, ADCYAP1R1, CHMP5, CCDC178, PRR19, AQP2, SSPN, P3H4, IL20RA, TRPV4, SMIM17, FAM167B, CHI3L1, PTBP2, COL22A1, PRMT2, GPR88, PC, STYK1, KCNK15, PHACTR2, ATXN10,
HCFC1, ASAH1, RASSF7, ADA, FKBP3, SLC22A3, RFX7, SLCO3A1, N4BP2, B3GALT4, FATE1, CLEC4F, PML, CASK, CRYBB3, VEZF1, NACAD, UBE2E2, CASQ1, CADM3, THAP5, TUBB, OLA1, JAGN1, F12,
POLR3D, PPARGC1B, MAPK8IP2, ANKRD50, HMOX2, OTOS, TXLNB, SAP30L, LGI4, GPR137, IGSF9B, OTUB1, MYL7, PPP3CA, IPO5, SLAIN2, HPS1, TAB3, TRIM66, LGSN, EIF5A2, FEM1C, GSG1L, FGFR1, HOOK3,
GABRB2, DCAF11, SH3PXD2A, SLC5A12, ATP8B1, ATP2B2, EXOC5, UBE2K, PAX8, SLC7A6, REPS2, CLCN5, PLCXD3, BTBD9, CLYBL, LPP, SLC25A53, TARDBP, TPD52, ANKRD52, SLC35B4

Gene list: hsa-miR-4461
Link: http://www.targetscan.org/cgi-bin/targetscan/vert_70/targetscan.cgi?mirg=hsa-miR-4461
